# PMC4090731-bjc2014262x1.xls-Sheet1-CaSig-HSF1 Positive HSF1

Organism: Homo sapiens
Source: Enrichr library Rummagene transcription factors
Set type: gene sets mined from supplementary tables of open-access papers
Resource: https://rummagene.com/

Genes (395):
AANAT, ABCC5, ABHD3, ACOT7, ADAMTS13, ADGRG1, AHSA1, ALG10, ALG10B, ALOXE3, ANAPC2, ANG, ANGEL1, ANKRD13D, APP, ATF3, ATP2C1, ATP6V1A, ATXN1, AZIN1, B3GALNT2, BAG3, BAHD1, BANF1, BCL10,
BMF, BRF2, BRMS1, CACYBP, CALHM2, CALM1, CAP2, CAV2, CAVIN3, CBX3, CCDC117, CCDC57, CCDC97, CCNL1, CCT3, CCT4, CCT5, CCT6A, CCT7, CCT8, CDC73, CDK3, CDKL3, CELSR1, CENPA,
CENPT, CES2, CFAP418, CGAS, CHCHD10, CHD3, CHORDC1, CIAPIN1, CIPC, CKS2, CLU, CMBL, CNN2, COASY, COMMD2, COPA, COPS7A, COQ8B, COQ9, COX16, CPSF1, CRELD1, CRY1, CRYZ, CSF3,
CUEDC1, CUL4A, CWC27, CYP24A1, D2HGDH, DARS1, DCAF17, DCPH1, DEDD2, DGKE, DHX8, DNAJA1, DNAJA4, DNAJB1, DNAJB4, DNAJB5, DNAJB6, DNPH1, DPY19L4, DRAP1, DTX2, DTX4, EARS2, EEF1G, EIF4A2,
EMC1, ENTR1, ENY2, EWSR1, FBXO15, FBXO31, FBXO45, FEM1B, FGD6, FKBP4, FRA10AC1, FRS3, FXR1, GABRE, GALT, GFM2, GLA, GNA15, GOLGA3, GPBP1, GPR4, GPT, GTF2F1, GTF3C3, GTPBP1,
GUSB, HAO2, HELQ, HPS4, HSP90AA1, HSP90AA4P, HSP90AB1, HSP90AB3P, HSPA4, HSPA4L, HSPA8, HSPB1, HSPB9, HSPD1, HSPE1, HSPH1, HUS1, HYPK, IFNGR2, IFT122, IGHMBP2, IL11RA, IMP4, ITGB3BP, JOSD1,
JRK, KAT2A, KAT7, KBTBD7, KCNIP3, KDF1, KDM1A, KDM3B, KHK, KIF21A, KIFC2, KIZ, KLF10, KLHL25, KLHL26, KMT2A, KNTC1, KPNA1, KREMEN2, LASP1, LCE1B, LCE1C, LCE1E, LMNB2, LRP12,
LRRC27, LRRC59, LSM4, LTBP4, LY6K, LZIC, MAF1, MAP2K2, MAP3K7CL, MAT2A, MBD4, MBOAT2, MCU, MDH2, METTL8, METTL9, MICOS10-NBL1, MIDEAS, MLX, MMP11, MORC4, MORF4L2, MROH6, MRPL16, MRPL18,
MRPL21, MRPL24, MRPL49, MRPS18C, MRPS23, MRPS6, MTCH1, MYL6, MYL6B, NAA50, NBL1, NBN, NCOR1, NCSTN, NDOR1, NDRG1, NDUFA12, NECAP2, NEIL2, NGRN, NMNAT1, NMT2, NOP58, NOSIP, NR0B2,
NSA2, NSFL1C, NUDC, NUDCD1, NUF2, NUTF2, OPA3, OSGIN1, P4HA2, PABPC1, PABPC3, PAPOLA, PAQR4, PARD6B, PBLD, PCBD1, PCGF2, PCID2, PEX3, PFAS, PGAM5, PGK1, PIGL, PLEC, PMPCA,
PMVK, PNRC2, POFUT3, POLD4, POLG, POLL, POLR2L, POLR3B, POLR3E, PPM1A, PPP6R1, PRADC1, PRAF2, PRDX5, PRKCSH, PRKD2, PRRG2, PSMB3, PSMD3, PSPH, PTEN, PTGES3, PTOV1, PTP4A2, RAB11B,
RABGAP1L, RANBP10, RANBP2, RANGAP1, RBM25, REXO4, RHBDD2, RHBDD3, RMND1, RNASE4, RPH3AL, RPL13, RPL18, RPL29, RPS2, RPS5, RPS7, RRAD, S100A14, S100A16, SACK1E, SACM1L, SARAF, SCFD1, SECISBP2,
SELENOW, SERPINH1, SF3A3, SHARPIN, SHF, SLC25A45, SLC27A4, SLC33A2, SLC45A4, SLC5A3, SLC9A1, SLX9, SNAP23, SNX3, SOS1, SPECC1, SPHK2, SPR, SRSF7, ST13, ST13P4, ST13P5, STAT6, STIP1, STK40,
STX16, STX18, STYXL1, SUGT1, SYNGR2, TAF7, TBC1D10B, TBC1D13, TBL3, TCP1, TECR, TIAL1, TIMM21, TM2D3, TM9SF4, TMED3, TMEM222, TMEM259, TMEM95, TNPO3, TPD52, TPD52L2, TPT1, TPT1P8, TRA2B,
TRAF3, TRAPPC3, TRAPPC9, TRIB3, TRIM41, TRIM52, TRIM7, TRMO, TRMT112, TSACC, TSEN34, TSNAXIP1, TSPAN4, TYW3, UBB, UBC, UBE2B, UBE2D3, UBE2I, UBE2O, UBL7, UBQLN1, UNC13D, USP30, USPL1,
UTP11, VAV1, VEZT, VIP, VIPAS39, VRK3, WDR45, WDR53, XPNPEP3, ZBTB25, ZCCHC2, ZFAND2A, ZFTRAF1, ZNF180, ZNF207, ZNF250, ZNF467, ZNF473, ZNF526, ZSCAN22

Study: PMC4090731
